resistance to chemicals: decreased (nordihydroguaiaretic acid)
Saccharomyces cerevisiae S288C, Saccharomyces Genome Database phenotype annotations

Parent terms: is a resistance to chemicals: decreased

Genes whose perturbation gives this phenotype (4):
- SWD3 (Swd3p): null, large-scale survey PMID:10407277
- DUF1 (Duf1p): null, large-scale survey PMID:10407277
- TLG2 (t-SNARE syntaxin TLG2): null, large-scale survey PMID:10407277
- RCY1 (Rcy1p): null, large-scale survey PMID:10407277
